Organism: Mus musculus
Source: DIANA-TarBase v9

Targets supported by HITS-CLIP (26):
Rars1, Ddx6, Nucb2, Setdb1, Clta, Nfe2l2, Flnb, H2bc18, Zbtb38, Plagl2, Tars1, Rbms1, Arhgef3, Phf20, Ccnd2, Kif5b, Entpd6, Riok3, Taok1, Plag1, Apobec3, Wasl, Gxylt1, Cdc50a, Myh9,
Myc

microRNA: mmu-miR-6387
